Sarocladium sp.: curated Gene Ontology annotations
Source: UniProt-GOA
Evidence codes: EXP inferred from experiment

cyanuric acid amidohydrolase activity (molecular function, GO:0018753)
- U3N9N6 (Cyanuric acid amidohydrolase): enables, EXP PMID:24039269
